RHOXF2B (Rhox homeobox family member 2B)
Homo sapiens, ChEA3, GTEx co-expression library

Content: the 300 genes whose expression follows the factor's most closely across GTEx samples

Co-expressed genes (300):
TFDP3, LUZP4, PPP4R3C, ESX1, MAGEA4, MAGEA3, MAGEC2, TKTL1, PASD1, MAGEB6, MAGEB10, CTCFL, MAGEA1, MAGEB2, MAGEC1, RBMXL3, DMRT1, ACTL8, PRAME, MAGEA6, TOPAZ1, SSX3, PRR23B, PAGE1, DCAF4L1,
MAGEB16, MAGEB1, PAGE5, TRIM60, DCAF4L2, ANHX, TSPY2, MAGEA10, DCAF8L1, MAGEB3, TSPYL6, TRPC5OS, PRR23A, DEFB119, PAGE2, SPO11, LINC01148, KIAA1210, SAGE1, FMR1NB, CHEK2P2, FATE1, FBXO47, TEX101, TAF7L,
DPEP3, DAZL, C18orf63, TSPY1, OTUD6A, PIWIL2, MEIOSIN, SYCP3, PRND, FOXR1, VCX3A, ASZ1, OOSP2, MAGEA11, SYCP1, PRDM9, CCNB3, RBMY1E, DCAF12L1, SMC1B, DPPA2, TRIM71, ISYNA1, FOXR2, TDRD1,
PNMA6E, TEX19, RTL9, EZHIP, CST9L, DMRTC2, C19orf84, EPPIN, RAD51AP2, MEIOB, MAGEB4, TSPY10, RNF17, SSX1, LINC01692, ZCWPW1, CCDC172, MAGEB18, MORC1, TDRG1, GLUD2, TDRD12, CT47B1, ANKRD31, RBM46,
SLC52A3, RBM44, DEFB123, XAGE5, CMTR1, STK31, CT55, CCDC73, MAJIN, BTBD18, GSC2, LINC01647, TEX14, RBMY2FP, ASB9, BUD23, FAM9A, NPAP1, FTHL17, HORMAD1, LINC01019, STAG3, C5orf47, DDX43, LINC01947,
TERB1, TDRD5, SEPTIN14, PHF8, DMRTB1, SERPINA5, NANOS2, TOMM34, HERC5, LINC02116, ZNF541, NR6A1, WNK3, SLC25A31, VCX2, LINC01511, PRSS38, LINC00564, DDX4, PRDM7, ZNF729, HENMT1, RAD9B, MAGEA12, KEL,
GSTM3, LINC02096, KDM1A, VCX, HORMAD2, USP26, FKBP6, SUPT5H, MOV10L1, DCAF8L2, NXF3, KDM5B, WFDC6, LIN28B, SYCP2, EID3, REDIC1, PRR23C, C1orf146, NUP188, REEP6, XRCC6, STRN4, PSMA8, GDPD4,
SBNO1, LINC01206, TUBB4B, KASH5, PRRC2A, NAA11, TPRX1, UTF1, TEX30, PLEKHG4, AACSP1, TDRD9, SLC6A10P, ZNF560, DPPA4, HMGN5, IHO1, RAD17, KCTD19, PIWIL1, KIF24, SPATA22, SENP1, MED15P9, GGA1,
SYNGR4, INCA1, EXD1, ZPBP2, IFI27L1, IFT122, RBMXL2, TESMIN, ADAD2, CHODL, ZSCAN5B, LINC01419, DNAJC5G, TSPYL5, MIR202HG, SYCE1, SCAND3, HSF2BP, SLC25A3P1, WDR62, PRR19, KRABD1, TBX22, TDRD6, LINC00837,
MEIOC, FAR2P1, TERB2, CETN3, SAYSD1, LINC01030, MRGBP, BRME1, GAGE1, TCAM1P, SAP130, LINC01203, PKMYT1, LINC00466, RNASE1, PHF13, BAG6, PTPRVP, LINC01606, TSPY3, LINC00477, CRYGC, DMC1, KCNK13, PPM1G,
BRD8, TEX12, LINC01838, TEX15, LINC00554, ATP8B5P, TRIP12, SSX2, ZNF711, MEX3B, TUBA3D, TKTL2, CCT2, SYCE2, ZNF473, DOT1L, DBF4B, LINC00879, SPDYA, C5orf58, TUBA3C, LINC02089, DSCR8, KNL1, GPR137,
COX8C, NUP210L, LDHAL6B, KDM4D, SRRM2-AS1, CCDC158, NLRP4, MAEL, POM121L2, PRDM14, LINC01665, SHOC1, BOLL, LINC00654, SRRT, SUGP2, PAGE2B, LINC00905, DNM1P46, AURKC, HSF5, C2orf78, GLB1L, DNAH8, FBXO15
